# extracellularly glutamate-gated ion channel activity

Organism: Homo sapiens
Source: Gene Ontology annotations
Aspect: molecular function
Evidence codes: IMP mutant phenotype; ISS sequence or structural similarity; NAS non-traceable author statement

Enables the transmembrane transfer of an ion by a channel that opens when glutamate is bound by the channel complex or one of its constituent parts on the extracellular side of the plasma membrane.

Genes annotated directly (1):
- GRIK2 (glutamate ionotropic receptor kainate type subunit 2): enables, IMP PMID:28180184

Complexes and other annotated entities (4):
- NMDA receptor complex, GluN1-GluN2D: enables, NAS PMID:36959261
- NMDA receptor complex, GluN1-GluN2B: enables, NAS PMID:34321660
- NMDA receptor complex, GluN1-GluN2C: enables, NAS PMID:36309015
- NMDA receptor complex, GluN1-GluN2A-GluN2B: enables, ISS

Further genes annotated to more specific terms (2):
SLC17A7, SLC1A7

Identifier: GO:0005234
Synonyms: extracellular-glutamate-gated ion channel activity
Parent terms: is a excitatory extracellular ligand-gated monoatomic ion channel activity
Child terms with annotated genes: extracellularly glutamate-gated chloride channel activity (2)
